Gene list: Brain stem glioma childhood
Species: Homo sapiens
Database: Enrichr library Rare Diseases GeneRIF ARCHS4 Predictions
Set type: genes associated with a disease
Resource: https://www.ncbi.nlm.nih.gov/gene/about-generif

Genes (200):
DHX38, SZRD1, GTF2I, MCM2, HNRNPL, NUP205, SRRT, HNRNPUL1, LASP1, PRKDC, BAG6, CNOT1, HNRNPU, KIRREL1, IPO7, MKI67, HDLBP, ABCC1, SF1, KDM2A, FBRS, GANAB, NOP9, MGAT4B, XAB2,
ACTN1, CEP55, PPP6R1, ZFP91, BLTP2, KDM3B, TOPBP1, TRAPPC10, ASXL1, ZDHHC5, PIEZO1, CHERP, SMARCD1, UBA1, SMPD4, TRRAP, ARHGAP11A, GATAD2A, BRD2, PIP5K1A, ALYREF, CHD4, EPHA2, ANAPC2, ILF3,
SEC61A1, PXN, SEC16A, TACC3, UPF1, TRIP12, INTS1, SRRM2, FLII, NUP153, CHPF2, ATXN1L, SEPTIN9, VCP, PRPF8, CIC, TAOK2, FLNA, ERF, NDST1, MYBBP1A, DHX9, EIF3A, IRS1, CARM1,
PTBP1, SLC7A1, CSNK1G2, RAI1, HDGF, PKM, MOGS, ISY1-RAB43, LMNB2, ABL1, UBE3C, EIF4G1, POLR2A, DCAF15, LRRC59, HNRNPAB, SNRNP200, LMNA, SFPQ, SUPT6H, ZC3H7B, NACC1, NCAPD2, KPNB1, ACIN1,
NCOR2, GTF3C1, NIBAN2, INPPL1, ANKRD52, TCF20, INCENP, STRN4, UBTF, ZNF865, GCN1, AKT1, ECE1, SCAF1, NONO, FSCN1, TLN1, NSD2, RAVER1, RAD23B, U2AF2, ACTN4, SF3A2, E2F1, PRRC2B,
MTA2, WDR1, EXT1, ZNF592, NOTCH2, SMG5, TICRR, HCFC1, CPSF7, UBR4, CMTR1, MEPCE, FAM168B, CAD, TRIM28, SMC4, ATXN2L, PRC1, LMNB1, POM121, SSRP1, TPX2, BCL9L, SP1, EEF2,
MPRIP, TRAM2, SENP3, CENPB, KLF16, TCF3, CCAR2, RNF40, KIFC1, GALNT2, PRRC2A, TRIO, HASPIN, FAM120A, SRCAP, TPM4, DIDO1, SHC1, SLC4A2, MYOF, PRR12, CNOT3, MAML1, CAPRIN1, PBX2,
EIF3B, TMPO, NELFB, POFUT2, KDM5C, FUBP3, SCRIB, ITGB1, NDOR1, PHRF1, RAB35, PABPC4, SELENON, DNM2, YBX1, REXO1, EP400, KHSRP, SKI, H2AX, DHX37, SART1, MYH9, PCNX3, GNB2
